microvillus inclusion disease
Homo sapiens, Rat Genome Database disease ontology annotations

A congenital diarrhea characterized by onset of intractable life-threatening watery diarrhea during infancy, lack of microvilli on the surface of enterocytes and occurrence of intracellular vacuolar structures containing microvilli that has material basis in homozygous or compound heterozygous mutation in the MYO5B gene on chromosome 18q21.

Identifier: DOID:0060775
Synonyms: congenital familial protracted diarrhea with enterocyte brush-border abnormalities; congenital microvillous atrophy; congenital microvillus atrophy; Davidson disease; DIAR2; diarrhea 2 with microvillus atrophy
Parent terms: is a autosomal recessive disease; is a congenital diarrhea; is a glycoproteinosis; is a Malabsorption Syndromes
Child terms with annotated genes: Retinal Dystrophy and Microvillus Inclusion Disease (1)
Evidence codes: EXP inferred from experiment; IAGP association of genotype and phenotype; ISS sequence or structural similarity

Genes annotated directly (3):
- CDC42 (cell division cycle 42): ISS from MouseDO
- MYO5B (myosin VB): EXP from CTD; IAGP from ClinVar; IAGP from OMIM; 10 more
- SNHG22 (small nucleolar RNA host gene 22): IAGP from ClinVar

Further genes annotated to more specific terms (1):
STX3
